Organism: Homo sapiens
Source: ChEA3 tissue library, pancreas
Content: genes co-expressed with the factor in samples of this tissue

Co-expressed genes (300):
MTND1P28, SPATA8, RP11-68D16.1, OR2W1, TRBV25OR9-2, OR9K1P, NMTRQ-TTG12-1, CTD-2037K23.1, AP000648.6, MTND5P20, MTND5P5, CTD-2579N5.4, H3P26, RP11-265D20.1, RP11-85L21.5, ELOBP3, RP11-11A5.1, KATNBL1P2, RP11-403D15.1, COX6CP11, SHD, RP11-69L16.6, AC099799.1, AC023449.2, RP11-708H21.1,
MRPS36P4, CT45A8, MTND6P9, RP1-57E3.1, RP11-790I12.3, BCRP6, SLC25A1P1, MTND6P2, RP11-224O19.5, SQSTM1P1, XAGE1A, AC074290.1, MYF6, RP11-90P16.1, PRDX2P1, PEBP1P3, RP11-393K19.1, RP11-313H3.1, RP13-644M16.3, RP11-317B17.3, RP11-108M11.3, RP5-1115A15.2, NDUFB2P1, SAMM50P1, CTA-331F8.1,
AC013268.4, TRBV24OR9-2, RP4-743O11.1, EGFL6, CALM1P1, PABPC1P5, THAP5P1, COQ10BP2, MTCO3P20, RANBP3L, SRSF10P1, LL22NC03-30E12.10, RP11-386I14.2, RP1-161N10.1, RP3-363L9.1, AP004289.1, RP11-656G20.1, WDR82P2, UBE2V1P2, CRB2, RP11-167P22.4, RP11-1148O4.1, CTSLP1, TBCAP2, POU3F2,
MTND2P21, H1-1, PAX3, GSX2, MRPL40P1, MTND6P24, SEPTIN14P12, UNCX, POU3F3, RP11-373N24.2, AC005189.6, RPL39P26, RP11-736N17.9, LSM3P5, RP11-585F1.8, CTD-2566J3.2, RPL37P15, POU3F4, REM1, RPL7L1P11, SLC6A5, FNDC8, MTND6P15, RP4-620E11.4, LRRC4B,
AC090774.2, AC009303.3, SEMA5B, AC002553.4, HES5, FMO6P, NCAN, NEUROD4, RFX4, RP11-529G21.3, HOXD4, SOX3, MTND2P17, RP11-731D1.1, CRYBA1, NANOGP8, MSI1, HHEX, HOXD3, RP1-138B7.4, VANGL2, RP11-122L4.2, H2AC10P, RP11-804F13.2, APOA1,
AIMP1P1, RP11-312J18.7, ABCC6P1, AL662852.1, AL929561.1, BX248413.1, CR388407.1, CR547123.1, CR933783.1, RP11-123C5.5, SOX1, DBX1, DPYSL5, SVOPL, RP1-300I2.2, CELSR2, RPS26P34, RP11-10I6.2, NDNF, CAMKV, FRG2KP, XAGE1B, FGFBP3, AC018865.11, KARS1P2,
MTND2P23, AC008171.1, MPPED1, WSB1, MTND2P26, RP11-1396O13.1, RP11-144C15.2, CDKN1C, RP11-441M10.1, RP11-325K19.6, FAM181A, GMCL2, OR51G2, GFRA3, SALL1, CNTN2, C2CD4C, AC006994.1, CDC42P3, AC009133.22, TUBB2B, VN1R81P, PHF21B, RCOR2, RPRM,
CTD-2017C7.3, AC009336.19, SP8, CCDC160, TEX55, TMEM202, IGDCC3, CNTFR, MACROH2A2, RP11-57B24.1, LBX1, OR5M3, STMN4, SULT1E1, SDK2, NHLH1, HMGN2P19, NEFL, RP11-216N14.5, NEUROG1, TNPO1P1, SCRT2, AL133244.1, TTYH1, AC012501.3,
RP11-51L5.5, RP11-481N16.1, KRTAP5-10, A4GNT, RP4-654C18.1, MEGF10, CTC-461H2.2, HTR5BP, GPC3, CENPV, HOXD1, RP5-1142J19.2, RAB6D, RP11-91P24.1, RNASE9, WFIKKN1, RP11-419L20.2, RP11-903H12.5, RP11-815I9.3, MFAP2, KLHDC8B, MLLT11, MCRIP2P1, RCN2, CLRN1,
QPRT, RP11-568A7.1, TIMM8BP2, RPS15AP16, TFAP2B, GAL3ST3, RPSAP44, CT45A11P, SLIT1, F2, SPTSSB, NELL2, AC094019.4, DCX, CA7, RWDD4P1, RP11-10L12.1, RPA4, CARTPT, TMEM190, RP11-1198D22.1, ENPP7P6, TAFA3, FAM187B2P, FAM187B,
CYCSP52, VTN, TAS2R20, RP13-128O4.3, AC138647.1, RP11-1252D15.1, RAB5CP1, TMEM178A, AC005351.1, CKB, PDE9A, CTD-2224J9.8, SERPINF2, RP11-801G16.2, SNRPCP6, ZIC3, AL121578.7, DAP3P1, BRSK1, MYCL, SLC39A2, MYCN, SLC7A10, AGTR1, KLF2P1,
VN1R48P, TAF9P3, RP11-261B23.2, ADGRB2, RP11-179G8.1, MTNR1A, ZIC1, AC096921.2, AC073415.2, SLC2A8, ZMYM3, SOX2, EFS, LLGL1, PCDH19, FAM171A2, RP11-746M1.2, NARF, GPM6B, FCER1A, GPR50, LRCH2, DDB2, TMEM82, GPC2

Transcription factor: TLX3 (T cell leukemia homeobox 3)
